Organism: Homo sapiens
Source: ChEA3 tissue library, other lower GI
Content: genes co-expressed with the factor in samples of this tissue

Co-expressed genes (300):
SEPTIN14P19, AC007875.2, MRPS31P4, ANKRD18DP, FAM91A1, SCAMP1, ZNF518A, CASP8AP2, LRRC37A6P, LINC03124, RP11-496H1.1, AC009120.3, OR2C3, FAM91A3P, SUGT1P1, RP4-777O23.3, BEND3P1, AC098826.5, CTC-459F4.6, CEP164P1, YTHDF3, RP11-611O2.3, RP11-553K23.2, SLC30A5, AC007326.1,
MRPS31P5, FAM90A2P, GNRHR, RP5-1173I20.1, ZNF761, PARGP1, MAL2, RP11-295P9.13, PLGLB2, RP11-206L10.8, ZNF512, TPTE2, CTD-2083E4.5, AC092835.2, RP11-1305N21.3, BMS1P1, RP1-152L7.5, GXYLT1P4, SEC22B, RP11-495P10.10, RPSAP41, WEE2, HAPSTR1, RP11-848G14.2, ULK4P2,
CR848007.2, TSLP, PPP1R2, CTD-2649C14.1, SMURF2P1, CTD-2313N18.7, RP11-27I1.4, ANKRD18CP, RP11-266K4.1, PARG, MYOT, ADAM20P1, AC068279.3, RP11-43F13.1, ZNF267, DONSON, RP11-50E11.2, TAS2R12P, AC016582.2, LRRC8B, MGAT2, RRN3P2, ZNF705EP, AC010547.9, RP11-453E17.3,
VDAC1P8, BMS1P2, UBE2L4, BX004987.1, CTD-2116N17.1, COCH, RP11-369J21.13, AC144568.4, RP11-702H23.2, SMIM35, RPL23AP81, RNY4P13, DEFB109D, KRT17P4, ZP3RP, RP11-815J4.6, GPR65, EAF1, NDUFV2P1, PRIM2, CD99P1, SUGT1P3, RP11-128B16.5, BP-2189O9.2, RP11-262H14.11,
OOSP1, AC007283.4, RP11-55J15.2, CDRT15, RP11-303G3.6, DEFB109A, RP11-15B24.5, UBE2Q2P6, NT5C1B, GPN1, SMAD1, CCDC150P1, KCNJ10, CDH9, DCP1A, ENPP7P8, RP11-146B14.1, FAR2P4, RP11-550I24.3, RP11-1396O13.1, GPR61, ALG1L2, MYO1H, ESRRAP2, CASP1P2,
DGKK, UOX, NBPF1, PGBD4P3, KIZ, RPL30P2, LINC00431, AP1B1P1, NUPR2, ZNF101P2, METTL21EP, NLRP3P1, PARP4P3, FAM184B, RP11-382B18.5, PRSS51, C3orf38, RPS21P4, RP11-335G20.7, AP002884.2, OR5BK1P, MRPL35P2, CTD-2547E10.6, HCG27, OVOS2P,
CCDC196, RP11-23J9.7, RP11-248C1.3, RP11-504P24.3, RP11-83J16.3, CTD-2285G11.1, LRRC37BP1, DEFB109B, PTPRQ, RP11-643G16.4, LDHAL6B, ACSM4, FGF14, C3orf80, ENPP7P4, GLYATL1P1, RP11-236F9.2, RP11-456N14.6, RIOX1, TEX12, SNX18P26, TCAF2P1, TRGV7, FAM238A, IMPA1P1,
AC004381.8, RP11-756A22.7, RP11-403I13.4, KDM4E, BP-2171C21.2, RP11-345F18.1, NR2E3, ANKRD62P1, CCDC179, RP3-511B24.5, RP11-497H16.7, RP5-901A4.4, OR2A1, BMS1P3, MRPS6P2, ROCK1P1, RBBP4P2, GOLGA8M, NBPF5P, TMSB4XP6, AF011889.5, RP5-937E21.8, OR2A42, OR5BT1P, RP11-84A14.6,
RFPL3S, GS1-124K5.8, CD101, ATXN3L, RP11-215A19.2, RP11-23J9.6, POLR1HASP, RP11-403I13.9, RP11-204M4.2, PKD1L3, OFD1P6Y, HMGN2P28, RP11-885B4.2, RP5-1059H15.1, TRGV1, FMO2, RP11-348H3.4, OR8T1P, CRHBP, CH17-478G19.2, PDZK1P1, SPTLC1P1, RP11-586K12.13, XX-FW81066F1.2, RPL23AP1,
CALHM6, UBE2L2, ENPP7P2, AKR1C8, AC007228.8, BMS1P7, AC096579.13, TMEM247, RPL23AP30, TRGV3, GS1-600G8.4, AC130709.1, RP11-755J8.1, BTG1P1, RP11-402G3.5, PDPK2P, RP11-481A20.10, SLC25A24P1, C1QTNF9, RP11-15B24.3, GPR79P, RP11-141C7.5, RP11-726G1.1, LRRC77P, PPP1R2P1,
ANTXRLP1, CYP4F23P, AC025263.3, RP11-131M6.1, RP11-100G15.12, RP11-64D22.5, RP11-574E24.3, RBMY2TP, TRBV27, CTC-250P20.2, RP11-119D9.4, RPL23AP18, VENTXP6, DDN, CEACAM20, MOXD2P, ENPP7P7, RP11-690I21.3, CTXN2, AC010642.2, RP11-440I14.4, CSNK1G1, OR56B4, ZBTB32, OR8B1P,
RP11-69H7.2, API5P2, HMGN2P47, ENPP7P3, TRBV11-1, BMS1P21, STAT4, ST3GAL1P1, PFN1P3, RP11-123K3.4, OR52H2P, TRGV4, RP11-157L3.6, PTMAP4, PCBP2P1, CPLX3, NIPA2P1, ULK4P1, RP13-210D15.9, HMGN2P20, GLUD1P6, LILRP2, FAM187B2P, RP5-875O13.6, AC073464.7

Transcription factor: ZNF550 (zinc finger protein 550)
